Organism: Homo sapiens
Source: PTMsigDB
Category: kinase substrate sites from in vitro kinase-to-phosphosite screens

Substrates and sites (64):
- EIF5A (eukaryotic translation initiation factor 5A): S15
- LPP (LIM domain containing preferred translocation partner in lipoma): T325
- FASN (fatty acid synthase): T262
- HBS1L (HBS1 like translational GTPase): S67
- ATXN2L (ataxin 2 like): S273
- CTTN (cortactin): T68
- YTHDF2 (YTH N6-methyladenosine RNA binding protein F2): S394
- HNRNPH3 (heterogeneous nuclear ribonucleoprotein H3): S167
- SPATS2 (spermatogenesis associated serine rich 2): T192
- CARHSP1 (calcium regulated heat stable protein 1): S52
- PSMA5 (proteasome 20S subunit alpha 5): T14
- ACACA (acetyl-CoA carboxylase alpha): S1762; S1766
- CAPZB (capping actin protein of muscle Z-line subunit beta): T186
- RPL23A (ribosomal protein L23a): T42
- PTPN12 (protein tyrosine phosphatase non-receptor type 12): T454
- H3-5 (H3.5 histone): T45
- RPS7 (ribosomal protein S7): S119; T121
- CTNND1 (catenin delta 1): S230; S868; T869
- CCT3 (chaperonin containing TCP1 subunit 3): T421
- GIGYF2 (GRB10 interacting GYF protein 2): S236
- MCM3 (minichromosome maintenance complex component 3): S704
- SCAMP2 (secretory carrier membrane protein 2): T109
- HNRNPH1 (heterogeneous nuclear ribonucleoprotein H1): S281
- SUMO2 (small ubiquitin like modifier 2): S28
- SEPHS1 (selenophosphate synthetase 1): S6
- GRIPAP1 (GRIP1 associated protein 1): S635
- Q5VTE0: T226
- RPL19 (ribosomal protein L19): S122
- HNRNPD (heterogeneous nuclear ribonucleoprotein D): T91
- HDGFL2 (HDGF like 2): S454
- NPM1 (nucleophosmin 1): S43
- NOP58 (NOP58 ribonucleoprotein): S434
- SLC1A5 (solute carrier family 1 member 5): T304
- CIAO2B (cytosolic iron-sulfur assembly component 2B): S40
- EIF4B (eukaryotic translation initiation factor 4B): S406
- COA6 (cytochrome c oxidase assembly factor 6): S73
- PKM (pyruvate kinase M1/2): T80
- CAST (calpastatin): S610
- BAG3 (BAG cochaperone 3): T242
- HSP90AB1 (heat shock protein 90 alpha family class B member 1): S164; T637
- MTA2 (metastasis associated 1 family member 2): S433
- PTGES3 (prostaglandin E synthase 3): S85
- PCBP1 (poly(rC) binding protein 1): T229
- PFKP (phosphofructokinase, platelet): S783
- HSPB1 (heat shock protein family B (small) member 1): T91
- HNRNPU (heterogeneous nuclear ribonucleoprotein U): S59
- TPI1 (triosephosphate isomerase 1): S204; T205
- INF2 (inverted formin 2): T1206
- SRRM2 (serine/arginine repetitive matrix 2): S1648; S2398
- SSB (small RNA binding exonuclease protection factor La): S325
- SEPTIN6 (septin 6): S416; T418
- IMPDH2 (inosine monophosphate dehydrogenase 2): S505
- TARS1 (threonyl-tRNA synthetase 1): T657
- TKT (transketolase): S3
- SCAF11 (SR-related CTD associated factor 11): S743
- EIF2A (eukaryotic translation initiation factor 2A): S501
- RBM15 (RNA binding motif protein 15): S626
- HNRNPUL1 (heterogeneous nuclear ribonucleoprotein U like 1): S398
- ANXA2 (annexin A2): S26
- TUFM (Tu translation elongation factor, mitochondrial): T430
- ARHGDIA (Rho GDP dissociation inhibitor alpha): S148
- EIF2S3 (eukaryotic translation initiation factor 2 subunit gamma): T41
- S100A13 (S100 calcium binding protein A13): S62
- RPS11 (ribosomal protein S11): S67

Kinase: TAOK1 (TAO kinase 1)
